positive regulation of exocytosis
Macaca mulatta, Gene Ontology annotations

Any process that activates or increases the frequency, rate or extent of exocytosis.

Identifier: GO:0045921
Synonyms: up regulation of exocytosis; up-regulation of exocytosis; upregulation of exocytosis
Parent terms: is a regulation of exocytosis; is a positive regulation of secretion by cell
Regulates: positively regulates exocytosis
Child terms with annotated genes: positive regulation of regulated secretory pathway (28); positive regulation of exosomal secretion (13)
Aspect: biological process
Evidence codes: IBA biological aspect of ancestor; IEA electronic annotation

Genes annotated directly (5):
- CADPS (calcium dependent secretion activator): involved in, IBA
- CADPS2 (calcium dependent secretion activator 2): involved in, IBA
- EXPH5 (exophilin 5): involved in, IBA; IEA
- RAB27B (RAB27B, member RAS oncogene family): involved in, IBA; IEA
- RAB2B (RAB2B, member RAS oncogene family): involved in, IEA; IBA

Genes annotated directly: involved in, IEA (9):
CLASP1, CLASP2, FGB, FGG, RAB9A, RUFY4, SNCA, TSPAN6, UNC13D

Further genes annotated to more specific terms (40):
RAB3A, MAMU-F, VPS4B, CACNA1I, RAB15, DOC2B, VAMP8, KLRC2, TSG101, CD177, RAB7A, SYT1, DOC2G, SDC4, DOC2A, ITGAM, CHMP2A, SNF8, SPHK2, CACNA1H, PDCD6IP, RAB3D, AP1G1, F2RL1, VPS4A,
RPH3A, STAM, PLA2G3, RPH3AL, VAMP7, FGR, HYAL3, SNX4, SNTB2, ITGB2, HGS, SDCBP, ATP13A2, NLGN1, CACNA1G
